Gene list: CHL1DM
Species: Homo sapiens
Database: Harmonizome dataset DepMap CRISPR Gene Dependency
Description: Melanoma cell line (Cancer Dependency Map)
Link: https://depmap.org/portal/cell_line/ACH-001041
Set type: cell line
Association: gene-cell line associations by sensitivity of cell line to gene knockdown
Measurement: relative cell proliferation

Genes (615):
CREM, ERGIC3, IPO8, DIPK2A, PSD3, ING1, ARMC8, NEDD9, SCFD2, GCC1, GOLIM4, GADD45B, ING2, NLK, XYLT1, TRIOBP, NSMAF, BMAL2, SLC16A8, STRN, PIM3, FBXO15, GTF2IRD1, B3GALT6, MAP3K4,
TNKS, CXorf38, TBC1D15, BIN1, SH2D1B, PICK1, MITF, IL15, PRG4, HDAC4, AKR1A1, MAP2K6, SLC39A9, KLHL42, FMNL2, NAV2, BCL11A, TMC6, SLC10A7, KDM1B, SNX3, THTPA, ZFYVE16, STEAP1, IRGM,
PLCB2, TFAP2A, CNIH1, MOV10L1, ETFBKMT, AKAP8, TTYH3, BORCS6, MAPKAPK5, PRDX4, FGF5, HS2ST1, SGSM2, LTN1, TSPAN11, ZNRF4, MNDA, FAM114A2, WASL, B3GALT2, SLC38A10, HOXA13, TMEM61, NR4A3, MEGF9,
KRTAP19-5, ARSA, SLC2A7, DNAJC3, COX6A2, ATG4C, ATP2C1, PPTC7, TXNDC17, HPCA, ZNF239, MNT, G3BP1, KCTD6, CNTNAP1, SACK1G, SERTAD2, OTUD7B, TNIP3, TRIM54, LCMT2, ZNF367, GLCE, LYPD5, GDAP2,
CARD9, CCNDBP1, SSTR3, DAB2, TMEM52B, NSD2, GUCY1B1, FOXB2, ADNP2, TNRC6C, TMEM147, DPP8, RBM5, ADAM33, ARHGEF12, C3orf52, BSND, ZFP1, ZDHHC7, DMC1, NNMT, AMOTL1, ICMT, OR2D3, PWWP2A,
C11orf65, NGLY1, SACK1C, INSR, AK3, SHOC1, CACNA1H, TM7SF3, HNRNPH3, MIDN, ZNF787, CPD, CD164, TGM5, ELF2, MTMR6, KDELR2, EGR1, PRR22, SRSF9, DCAF8, TM9SF2, NAGA, STT3B, GDF7,
IGF2BP2, FAM168B, TTC19, BICDL1, C6orf15, NCLN, EEF1A2, FGFR2, PLEKHG3, OR1N2, CD4, ONECUT1, WDSUB1, WDR59, QSOX1, TBC1D10B, ZMYM4, RBM6, ZNF784, MAP7D1, UPF3B, KCNK15, UCN, RIC8A, FGFR3,
MICALL1, MED13L, SIDT2, ATP10B, TMEM126A, DYRK1A, SFTPC, MMD, ZC3H10, ARTN, UBE3C, DYNLT5, MBD6, COMP, RIPPLY3, C22orf23, GOLGA2, TMEM38B, SEC24B, DOCK7, MAFF, HERC3, PTP4A1, SOX10, CEP250,
CLDN12, TESK2, EXT2, COMMD3, FZD10, NOAZFP, FUT8, RBMXL2, RFX1, CYP1B1, BAZ1B, TMEM38A, SEC23IP, CITED2, SREK1, RBMS2, TRIP11, WASHC3, STK16, HCN3, MBNL1, B3GAT3, ARHGEF40, CAPRIN2, SLC31A2,
HSD17B3, CIMAP1B, B4GALT7, SIGLEC7, SULT2B1, LYPD6B, SLC30A7, SLC6A9, PTAFR, EMC8, SLC41A2, FICD, NPAS2, MTMR4, GID4, ATG4B, ANKRD54, CMTM6, TMEM174, LRCH3, NLRP8, TMEM102, VEZF1, ELOA, NMB,
SIGLECL1, OTUD3, IDO1, PTCH2, TTC17, PAN3, MZB1, SEPHS1, TMEM170B, SLC25A44, WDR83OS, ALG5, RBFOX2, KANK3, BET1L, IGFBP2, EPC2, C1orf226, PIK3CB, MED16, CSTF2T, TRAPPC2L, ZNF319, RFPL1, KPNA6,
ALKBH2, PPFIA1, PLA2G4F, POU1F1, CRYM, SMIM24, PIP4P2, CDK5RAP3, FOXL2NB, APOE, DDX17, SNX6, TSKS, PTOV1, CAPNS1, HEATR6, NCSTN, PIAS1, RIMKLB, ROR2, PTN, ZNF428, MIOX, EXT1, SLC15A4,
ZBTB21, COG6, SEPTIN9, DDRGK1, HIKESHI, HOXD11, EDEM3, C1orf216, E2F1, TRAPPC13, ZMYM2, CFAP92, RAB1A, CDIP1, RUNDC3A, RTL8B, GNLY, ZNF654, ACOT12, TINAGL1, TULP4, CHST14, H3C10, INPP5J, HNRNPF,
CUX1, TMEM53, PI4K2B, DDI2, TMEM131, PLA2G4B, DERL2, RHOG, TTC12, ATAD5, INAFM1, GK5, TMOD2, HECTD3, P2RX1, FURIN, GOLT1B, RASIP1, SLC12A6, TLCD4, ALG9, RAB40A, CABP1, RNASE13, SGSM3,
PPIL6, MXD1, YWHAB, USP32, ZNF132, LDAF1, GPATCH8, MPND, EXTL3, ADNP, IGSF8, MAPK6, KHDC4, MANF, TRAF7, MED23, ARHGEF2, CCDC90B, NDST1, ERP29, ZFHX3, GDF11, RNF123, TRIR, HCRT,
TMEM54, TMED4, TNKS2, CSNK2A2, BSN, PHGR1, SDC1, PFKFB3, GOSR1, SAMD4A, UQCC2, ZDHHC22, CALB2, MC4R, USP34, ODR4, SGIP1, CHIT1, CC2D2B, MATN1, JOSD1, GABARAP, TMF1, POGZ, FRK,
SLC35B2, OR56A3, FAM229A, MRI1, OR2A14, TIMM17A, WDTC1, DIPK1A, BAG3, TMEM132B, COMTD1, SLC20A1, TBC1D5, GNA14, MON2, GOLGA4, ZNF326, SYNPO2L, OR5M10, MAPK3, HDAC8, CFDP1, SPESP1, SIGLEC11, NRDC,
MMGT1, ENPP7, IRS2, EDA, UBAC1, SPTBN5, HECTD1, ABHD17A, TMIGD1, NKD2, CCR10, POFUT2, PMM2, THAP12, TSC22D4, FOXD3, SPAG7, DACT2, SULT6B1, CALCB, CLCA2, PLA2G12B, C11orf58, ZDHHC2, SYNCRIP,
LIN7C, MYBPC1, OR4D1, COG7, FBXO41, HIF1AN, CENPP, TTC22, AMDHD1, YME1L1, VDAC2, NAA38, PCDHA1, GPR119, LRRC1, DRAM1, A1BG, PTAR1, PPP1R15A, ZRANB2, FASTKD4, ATXN2, PITPNM3, PTBP3, CDCP2,
SLF2, BRDT, FAM181B, ZBTB2, FTO, CGRRF1, ZNF644, SAMD4B, MYO5B, ACVR1, C4orf36, PAPOLA, PPT1, MED25, ACR, KISS1, GFY, IGF1R, WASHC2C, HAPLN4, STRN4, RBM15, EPM2A, SMIM7, DTWD2,
C6orf118, PMVK, TOR2A, NAA30, RMND5A, TMEM132A, WBP4, ANKRD24, LTBP3, LAPTM4B, GPALPP1, KRTAP5-6, EFCAB12, CCDC6, POMGNT1, HOXA9, ILKAP, DNAJB11, CBX3, PITPNM2, GABRA1, KL, COX18, KLHL35, SSH2,
FBXO42, ZNF511, PALD1, INSL5, MRPS30, GNS, SAGE1, GSTK1, ENGASE, EVL, MGST2, LIN54, ZW10, APOO, PXYLP1, CROCC, IMMP1L, KRT2, IFI35, COBLL1, ERP44, OR52J3, CDKL1, ABRAXAS1, BPIFB4,
FIS1, SEMA6B, DNAJC5B, UBE4B, SLC2A11, RUSF1, H3C11, FAM149B1, MORN4, LIN9, CPT1C, IGSF23, PSKH1, C17orf58, COG2, SERAC1, HEATR3, VCPKMT, OR5P3, KIAA0232, CTTN, RAB18, ITGA9, CFHR2, COX16,
SSTR4, SCRN1, FAM124B, PRICKLE2, TBC1D9B, ANK2, HSD11B1, ZC3H6, STOX1, JMJD8, EDEM1, OR1L3, PRRC2B, IL17B, FAM186B, DARS2, H3C2, NMBR, VAPA, EMSY, PGM1, ZC3HAV1L, BIRC6, DENND2D, LMO4,
KDELR3, USP1, SSR1, GLTPD2, POU5F2, TRPC4AP, C19orf25, ZSCAN10, N4BP3, PKN2, ARHGEF7, TNFRSF13C, MBLAC2, RNF103, MYCBPAP
